Organism: Homo sapiens
Source: Harmonizome dataset GeneSigDB Published Gene Signatures
Set type: PubMedID
Association: gene-PubMedID associations by PubMedID of publication reporting gene signature
Measurement: association by data aggregation

Genes (22):
- MIR197 (microRNA 197)
- MIR302D (microRNA 302d)
- MIR885 (microRNA 885)
- MIR488 (microRNA 488)
- MIR551B (microRNA 551b)
- MIR423 (microRNA 423)
- MIR518C (microRNA 518c)
- MIR647 (microRNA 647)
- MIR576 (microRNA 576)
- MIR509-3 (microRNA 509-3)
- MIR890 (microRNA 890)
- MIR183 (microRNA 183)
- MIR933 (microRNA 933)
- MIR302C (microRNA 302c)
- MIR503 (microRNA 503)
- MIR629 (microRNA 629)
- MIR208A (microRNA 208a)
- MIR934 (microRNA 934)
- MIR583 (microRNA 583)
- MIR30C2 (microRNA 30c-2)
- MIRLET7E (microRNA let-7e)
- MIR634 (microRNA 634)

Gene list: 20028859-TableS4
Study: PMID:20028859
Link: http://genesigdb.org/genesigdb/signaturedetail.jsp?signatureId=20028859-TableS4
